# pharynx squamous cell carcinoma

Organism: Danio rerio
Source: Alliance of Genome Resources disease annotations
Evidence codes: IEA electronic annotation

A pharynx cancer that has material basis in squamous cells.

Associated genes (2):
- cttn (cortactin): implicated via orthology, IEA based on CTTN (Hsa)
- clptm1l (CLPTM1 like): implicated via orthology, IEA based on CLPTM1L (Hsa)

Further genes annotated to more specific terms (1):
fgfr3

Identifier: DOID:0050921
Synonyms: pharyngeal squamous cell carcinoma
Parent terms: is a pharynx cancer; is a squamous cell carcinoma
Child terms with annotated genes: tonsil squamous cell carcinoma (1)
